Organism: Homo sapiens
Source: Enrichr library Rummagene transcription factors
Set type: gene sets mined from supplementary tables of open-access papers
Resource: https://rummagene.com/

Genes (86):
- ATXN3 (ataxin 3)
- BAP1 (BRCA1 associated deubiquitinase 1)
- BRCC3 (BRCA1/BRCA2-containing complex subunit 3)
- COPS5 (COP9 signalosome subunit 5)
- COPS6 (COP9 signalosome subunit 6)
- CYLD (CYLD lysine 63 deubiquitinase)
- EIF3F (eukaryotic translation initiation factor 3 subunit F)
- EIF3H (eukaryotic translation initiation factor 3 subunit H)
- JOSD1 (Josephin domain containing 1)
- MINDY1 (MINDY lysine 48 deubiquitinase 1)
- MINDY2 (MINDY lysine 48 deubiquitinase 2)
- MINDY3 (MINDY lysine 48 deubiquitinase 3)
- MINDY4 (MINDY lysine 48 deubiquitinase 4)
- MPND (MPN domain containing)
- MYSM1 (Myb like, SWIRM and MPN domains 1)
- OTUB1 (OTU deubiquitinase, ubiquitin aldehyde binding 1)
- OTUD1 (OTU deubiquitinase 1)
- OTUD3 (OTU deubiquitinase 3)
- OTUD4 (OTU deubiquitinase 4)
- OTUD5 (OTU deubiquitinase 5)
- OTUD6A (OTU deubiquitinase 6A)
- OTUD6B (OTU deubiquitinase 6B)
- OTUD7A (OTU deubiquitinase 7A)
- OTUD7B (OTU deubiquitinase 7B)
- OTULIN (OTU deubiquitinase with linear linkage specificity)
- OTULINL (OTU deubiquitinase with linear linkage specificity like)
- PAN2 (poly(A) specific ribonuclease subunit PAN2)
- PRPF8 (pre-mRNA processing factor 8)
- PSMD14 (proteasome 26S subunit, non-ATPase 14)
- PSMD7 (proteasome 26S subunit, non-ATPase 7)
- STAMBP (STAM binding protein)
- STAMBPL1 (STAM binding protein like 1)
- TNFAIP3 (TNF alpha induced protein 3)
- UCHL1 (ubiquitin C-terminal hydrolase L1)
- UCHL3 (ubiquitin C-terminal hydrolase L3)
- UCHL5 (ubiquitin C-terminal hydrolase L5)
- USP1 (ubiquitin specific peptidase 1)
- USP10 (ubiquitin specific peptidase 10)
- USP11 (ubiquitin specific peptidase 11)
- USP12 (ubiquitin specific peptidase 12)
- USP13 (ubiquitin specific peptidase 13)
- USP14 (ubiquitin specific peptidase 14)
- USP15 (ubiquitin specific peptidase 15)
- USP16 (ubiquitin specific peptidase 16)
- USP18 (ubiquitin specific peptidase 18)
- USP19 (ubiquitin specific peptidase 19)
- USP2 (ubiquitin specific peptidase 2)
- USP20 (ubiquitin specific peptidase 20)
- USP21 (ubiquitin specific peptidase 21)
- USP22 (ubiquitin specific peptidase 22)
- USP24 (ubiquitin specific peptidase 24)
- USP25 (ubiquitin specific peptidase 25)
- USP28 (ubiquitin specific peptidase 28)
- USP3 (ubiquitin specific peptidase 3)
- USP30 (ubiquitin specific peptidase 30)
- USP32 (ubiquitin specific peptidase 32)
- USP33 (ubiquitin specific peptidase 33)
- USP34 (ubiquitin specific peptidase 34)
- USP35 (ubiquitin specific peptidase 35)
- USP36 (ubiquitin specific peptidase 36)
- USP37 (ubiquitin specific peptidase 37)
- USP38 (ubiquitin specific peptidase 38)
- USP39 (ubiquitin specific peptidase 39)
- USP4 (ubiquitin specific peptidase 4)
- USP40 (ubiquitin specific peptidase 40)
- USP41P (ubiquitin specific peptidase 41, pseudogene)
- USP42 (ubiquitin specific peptidase 42)
- USP43 (ubiquitin specific peptidase 43)
- USP44 (ubiquitin specific peptidase 44)
- USP46 (ubiquitin specific peptidase 46)
- USP47 (ubiquitin specific peptidase 47)
- USP48 (ubiquitin specific peptidase 48)
- USP5 (ubiquitin specific peptidase 5)
- USP50 (ubiquitin specific peptidase 50)
- USP51 (ubiquitin specific peptidase 51)
- USP53 (ubiquitin specific peptidase 53)
- USP54 (ubiquitin specific peptidase 54)
- USP6 (ubiquitin specific peptidase 6)
- USP7 (ubiquitin specific peptidase 7)
- USP8 (ubiquitin specific peptidase 8)
- USP9X (ubiquitin specific peptidase 9 X-linked)
- USPL1 (ubiquitin specific peptidase like 1)
- VCPIP1 (valosin containing protein interacting protein 1)
- YOD1 (YOD1 deubiquitinase)
- ZRANB1 (zinc finger RANBP2-type containing 1)
- ZUP1 (zinc finger containing ubiquitin peptidase 1)

Gene set: PMC9225015-elife-72879-supp6.tsv--DUB ZUP1
Study: PMC9225015
